AL amyloidosis
Homo sapiens, Enrichr library Rare Diseases GeneRIF Gene Lists

Set type: genes associated with a disease
Resource: https://www.ncbi.nlm.nih.gov/gene/about-generif

Genes (44):
ACTG1, ADAMTS13, ADM, AGER, APOA1, APOC3, APP, B2M, BRAF, CALR, CCND1, CLU, CXCR4, ELANE, FGA, HGF, IGKC, IGKV@, IGL, IGLC2, IGLV@, IL33R, ITM2B, KDR, KRAS,
LECT2, LGALS3, MAG, MEFV, MYD88, NPPB, NRAS, PGF, PRNP, SAA1, SNCA, SPP1, SRC, TGFB1, TGFBI, TNNT2, TTR, VEGFA, VWF
